# N-methyl Mescaline (hydrochloride) 

Organism: Homo sapiens
Source: Probes & Drugs

Targets (14):
- HTR1A (5-hydroxytryptamine receptor 1A): biochemical pActivity 5.28
- HTR1B (5-hydroxytryptamine receptor 1B): biochemical pActivity 5.28
- HTR1D (5-hydroxytryptamine receptor 1D): biochemical pActivity 5.28
- HTR1F (5-hydroxytryptamine receptor 1F): biochemical pActivity 5.28
- HTR2A (5-hydroxytryptamine receptor 2A): biochemical pActivity 5.28
- HTR2B (5-hydroxytryptamine receptor 2B): biochemical pActivity 5.28
- HTR2C (5-hydroxytryptamine receptor 2C): biochemical pActivity 5.28
- HTR3A (5-hydroxytryptamine receptor 3A): biochemical pActivity 5.28
- HTR3B (5-hydroxytryptamine receptor 3B): biochemical pActivity 5.28
- HTR4 (5-hydroxytryptamine receptor 4): biochemical pActivity 5.28
- HTR5A (5-hydroxytryptamine receptor 5A): biochemical pActivity 5.28
- HTR5BP (5-hydroxytryptamine receptor 5B, pseudogene): biochemical pActivity 5.28
- HTR6 (5-hydroxytryptamine receptor 6): biochemical pActivity 5.28
- HTR7 (5-hydroxytryptamine receptor 7): biochemical pActivity 5.28
